# P granule localization defective

Organism: Caenorhabditis elegans
Source: WormBase phenotype annotations

The restricted localization of P granules to germ cells or germ cell precursors is altered compared to control.

Genes whose perturbation gives this phenotype (45):
- snr-3 (Sm domain-containing protein;putative small nuclear ribonucleoprotein Sm D1): (RNAi) WBPaper00005457
- par-6 (Partitioning defective protein 6): (allele) WB:WBVar00275502
- atg-3 (Ubiquitin-like-conjugating enzyme ATG3): (RNAi) WBPaper00032509
- meg-1 (Protein meg-1): (allele) WBPaper00031440; (RNAi) WBPaper00031440
- mex-1 (C3H1-type domain-containing protein): (allele) WBPaper00001584
- src-1 (Tyrosine protein-kinase src-1): (allele) WBPaper00005375
- par-1 (Serine/threonine-protein kinase par-1): (allele) WBPaper00001032; (RNAi) WBPaper00002189
- him-14 (MutS protein homolog him-14): (RNAi) WBPaper00038112
- snr-4 (putative small nuclear ribonucleoprotein Sm D2): (RNAi) WBPaper00005457
- mbk-2 (Dual specificity tyrosine-phosphorylation-regulated kinase mbk-2): (RNAi) WBPaper00006311; (RNAi) WBPaper00006352
- lgg-3 (Ubiquitin-like protein atg-12): (allele) WB:WBVar00250621; (RNAi) WBPaper00032509
- air-1 (Aurora kinase): (RNAi) WBPaper00003325
- spd-2 (Spindle-defective protein 2): (allele) WBPaper00004200
- pie-1 (Pharynx and intestine in excess protein 1): (allele) WBPaper00001584
- snr-1 (Small nuclear ribonucleoprotein Sm D3): (RNAi) WBPaper00005457
- lgg-2 (Protein lgg;Protein lgg-2): (RNAi) WBPaper00032509
- snr-5 (putative small nuclear ribonucleoprotein F): (RNAi) WBPaper00005457
- ima-3 (Importin subunit alpha-3): (RNAi) WBPaper00004711
- lgg-1 (Protein lgg-1): (RNAi) WBPaper00032509
- gpr-1 (G-protein regulator 1): (RNAi) WBPaper00005878
- par-3 (PDZ domain-containing protein;Partitioning defective protein 3): (allele) WBPaper00001032
- pgl-1 (Guanyl-specific ribonuclease pgl-1): (allele) WBPaper00061944
- mei-1 (Meiotic spindle formation protein mei-1): (RNAi) WBPaper00006352
- abts-1 (Anion exchange protein): (RNAi) WBPaper00006352
- atg-4.1 (Cysteine protease atg-4.1): (RNAi) WBPaper00032509
- gpr-2 (G-protein regulator 2): (RNAi) WBPaper00005878
- par-4 (Serine/threonine-protein kinase par-4): (allele) WBPaper00001032
- snr-6 (putative small nuclear ribonucleoprotein E): (RNAi) WBPaper00005457
- mep-1 (MOG interacting and ectopic P-granules protein 1): (RNAi) WBPaper00005605
- nmy-2 (Myosin-11): (RNAi) WBPaper00013493
- Y92H12A.t1 (tRNA-Arg): (allele) WBPaper00005375
- par-2 (RING-type domain-containing protein): (allele) WBPaper00001032; (allele) WB:WBVar00088022
- nos-2 (Nanos-type domain-containing protein): (RNAi) WBPaper00038112
- rpn-1 (26S proteasome non-ATPase regulatory subunit 2): (RNAi) WBPaper00032509
- Y92H12A.8 (ncRNA): (allele) WBPaper00005375
- par-5 (14-3-3 domain-containing protein;14-3-3-like protein 1): (allele) WBPaper00005079; (RNAi) WBPaper00005079
- fasn-1 (Fatty acid synthase): (RNAi) WBPaper00024324
- lin-5 (Spindle apparatus protein lin-5): (RNAi) WBPaper00005878
- snr-2 (putative small nuclear ribonucleoprotein-associated protein B): (RNAi) WBPaper00005457
- mex-3 (Growth-regulating factor;K Homology domain-containing protein): (allele) WBPaper00002572
- mes-1 (Protein mes-1): (allele) WBPaper00001477; (RNAi) WBPaper00004323
- atg-7 (Ubiquitin-like modifier-activating enzyme ATG7): (allele) WB:WBVar00251770; (RNAi) WBPaper00032509
- snr-7 (putative small nuclear ribonucleoprotein G): (RNAi) WBPaper00005457
- B0336.7 (THAP-type domain-containing protein): (allele) WB:WBVar00250621
- sepa-1 (Protein sepa-1): (RNAi) WBPaper00032509

Identifier: WBPhenotype:0001302
Parent terms: is a P granule abnormal
